Organism: Canis lupus familiaris
Source: Gene Ontology annotations
Aspect: molecular function
Evidence codes: IBA biological aspect of ancestor; IEA electronic annotation

Genes annotated directly (1):
- ADSL (adenylosuccinate lyase): enables, IBA; IEA

GO term: (S)-2-(5-amino-1-(5-phospho-D-ribosyl)imidazole-4-carboxamido) succinate lyase (fumarate-forming) activity
Catalysis of the reaction: (S)-2-(5-amino-1-(5-phospho-D-ribosyl)imidazole-4-carboxamido)succinate = fumarate + 5-amino-1-(5-phospho-D-ribosyl)imidazole-4-carboxamide.
Identifier: GO:0070626
Parent terms: is a amidine-lyase activity
